mitochondrial intermembrane space (GO:0005758)
Danio rerio, FishEnrichr library GO Cellular Component 2018

Set type: genes annotated to a Gene Ontology cellular component

Genes (15):
- agk (acylglycerol kinase)
- chchd4a (coiled-coil-helix-coiled-coil-helix domain containing 4a)
- cmc4 (C-X9-C motif containing 4)
- cox17 (cytochrome c oxidase copper chaperone COX17)
- cox19 (cytochrome c oxidase assembly factor COX19)
- micu1 (mitochondrial calcium uptake 1)
- nln (neurolysin (metallopeptidase M3 family))
- prelid1a (PRELI domain containing 1a)
- prelid1b (PRELI domain containing 1b)
- prelid3a (PRELI domain containing 3A)
- prelid3b (PRELI domain containing 3)
- sdhaf3 (succinate dehydrogenase complex assembly factor 3)
- smpd5 (sphingomyelin phosphodiesterase 5)
- thop1 (thimet oligopeptidase 1)
- uqcc2 (ubiquinol-cytochrome c reductase complex assembly factor 2)
